# VAPA

Organism: Homo sapiens
Source: miEAA, NPInter mature

microRNAs (53):
- hsa-miR-655-3p
- hsa-miR-300
- hsa-miR-3185
- hsa-miR-520h
- hsa-miR-374c-5p
- hsa-miR-429
- hsa-miR-16-1-3p
- hsa-miR-132-3p
- hsa-miR-1304-5p
- hsa-miR-141-3p
- hsa-miR-205-3p
- hsa-miR-335-3p
- hsa-miR-548p
- hsa-miR-23b-3p
- hsa-miR-570-3p
- hsa-miR-130a-3p
- hsa-miR-494-3p
- hsa-miR-4298
- hsa-miR-508-3p
- hsa-miR-96-5p
- hsa-miR-19b-1-5p
- hsa-miR-30a-3p
- hsa-miR-1271-3p
- hsa-miR-382-5p
- hsa-miR-374a-3p
- hsa-miR-216b-5p
- hsa-miR-17-3p
- hsa-miR-32-3p
- hsa-miR-30e-3p
- hsa-miR-1305
- hsa-miR-182-3p
- hsa-miR-140-3p
- hsa-miR-3167
- hsa-miR-642a-5p
- hsa-miR-23c
- hsa-miR-23a-3p
- hsa-miR-1909-3p
- hsa-miR-200b-5p
- hsa-miR-507
- hsa-miR-1302
- hsa-miR-200a-5p
- hsa-miR-19a-3p
- hsa-miR-30d-3p
- hsa-miR-330-3p
- hsa-miR-520g-3p
- hsa-miR-381-3p
- hsa-miR-212-3p
- hsa-miR-557
- hsa-miR-1273c
- hsa-miR-489-3p
- hsa-miR-4328
- hsa-miR-1306-3p
- hsa-miR-3166
